congenital hypotrichosis with juvenile macular dystrophy
Danio rerio, Alliance of Genome Resources disease annotations

A hypotrichosis that has material basis in a autosomal recessive mutation of the CDH3 gene on chromosome 16q22.1.

Identifier: DOID:0110711
Synonyms: HJMD; hypotrichosis with cone-rod dystrophy; hypotrichosis with juvenile macular dystrophy; juvenile macular degeneration and hypotrichosis; juvenile macular dystrophy and congenital hypotrichosis
Parent terms: is a autosomal recessive disease; is a physical disorder; is a macular degeneration; is a hypotrichosis
Evidence codes: IEA electronic annotation

Associated genes (3):
- cdh31 (cadherin 31): implicated via orthology, IEA based on CDH3 (Hsa)
- cdh28 (cadherin 28): implicated via orthology, IEA based on CDH3 (Hsa)
- cdh1 (cadherin 1, type 1, E-cadherin (epithelial)): implicated via orthology, IEA based on CDH3 (Hsa)
